regulation of DNA-templated transcription elongation
Candidozyma auris, Gene Ontology annotations

Any process that modulates the frequency, rate or extent of transcription elongation, the extension of an RNA molecule after transcription initiation and promoter clearance by the addition of ribonucleotides catalyzed by a DNA-dependent RNA polymerase.

Identifier: GO:0032784
Synonyms: regulation of DNA-dependent transcription, elongation; regulation of DNA-templated transcription, elongation; regulation of transcription elongation, DNA-dependent
Parent terms: is a regulation of DNA-templated transcription
Regulates: regulates DNA-templated transcription elongation
Child terms with annotated genes: positive regulation of DNA-templated transcription, elongation (3); regulation of transcription elongation by RNA polymerase II (3)
Aspect: biological process
Evidence codes: IEA electronic annotation

Genes annotated directly (1):
- B9J08_003861: acts upstream of or within, IEA

Further genes annotated to more specific terms (3):
- B9J08_000025
- B9J08_001400
- CJI97_003934
